Organism: Homo sapiens
Source: Enrichr library DSigDB
Set type: genes related to a drug: targets, kinase assay hits, perturbation signatures and literature links
Resource: http://tanlab.ucdenver.edu/DSigDB/DSigDBv1.0/

Genes (25):
TDP1 THPO MPHOSPH8 CYP2C9 F9 PRSS2 DRD3 MTOR CBX1 MAPT PAFAH2 GMNN FASN EHMT2 CYP1A2 ALDH1A1 STK33 RGS4 MITF HSD17B10 PLK1 ADRB2 USP1 IL1B VDR

Gene list: 3,4-dichloroisocoumarin BOSS
